MP_SPINAL_HEMORRHAGE
Mus musculus, MSigDB 2026.2.Mm, Mammalian Phenotype Ontology

bleeding into the spine

Exact source: MP:0006054

Members (18):
Parl Syk Suco Foxc2 Adgra2 C1galt1c1 Tfpi Runx1 Cbfb Rala Fut8 Col1a1 Clec1b Gne Psen1 Fbln1 C1galt1 Fli1
